translation initiation factor binding
Candida albicans SC5314, Gene Ontology annotations

Binding to a translation initiation factor, any polypeptide factor involved in the initiation of ribosome-mediated translation.

Identifier: GO:0031369
Parent terms: is a protein binding
Child terms with annotated genes: eukaryotic initiation factor eIF2 binding (1)
Aspect: molecular function
Evidence codes: IBA biological aspect of ancestor; IEA electronic annotation

Genes annotated directly (2):
- GCD6 (translation initiation factor eIF2B catalytic subunit epsilon): enables, IEA; IBA
- PRT1 (translation initiation factor eIF3 subunit b): enables, IEA

Genes annotated directly: enables, IBA (10):
TLO9, CTA2, SUI3, TLO1, RPB7, RPB4, GLE1, NIP1, CAALFM_C502660CA, CTA24

Further genes annotated to more specific terms (1):
TIF5
